Organism: Mus musculus
Source: miEAA, GO Annotations indirect mature

microRNAs (2):
- mmu-miR-30e-5p
- mmu-miR-1912-3p

microRNA set: protein import into peroxisome matrix (GO:0016558)
